Organism: Homo sapiens
Source: Harmonizome dataset JASPAR Predicted Human Transcription Factor Targets 2025
Set type: transcription factor
Association: target gene-transcription factor associations predicted using known transcription factor binding site motifs
Measurement: association by computational motif search

Genes (1533):
H4C15, ISY1-RAB43, SLC39A13-AS1, H3C7, ZNF646, ZNF668, CT45A8, PPAN-P2RY11, MRPS34, ZNF101, TOMM6, PHB2, EMG1, SLC38A1, LINC02762, TXN2, FRS3, SND1, SH3BGRL, CNBD2, FAM110A, PRDX5, ANKRD37, VAMP7, PRRG2,
ZNF557, MBD3L3, FTHL17, OXLD1, CCDC137, UTP3, TMEM258, FEN1, SPATA17, MYBL1, LCA5L, GPX1, NDUFA2, ZNF341, POLG2, CD99, CT45A7, NOTCH2NLB, PDAP1, DDOST, TRMT112, CDC27, ANKRD42, ISG20L2, SPNS1,
TTF1, ARPC4-TTLL3, SOWAHC, SEPTIN10, SMIM26, COX10, STK36, EAF1, EIF1AD, UGGT1, MORN1, ZNF564, TMEM69, KLF18, ZNF384, CHCHD2, DHX38, SPATA2, IPPK, FADS2, ELOF1, MECP2, AKAP9, CFAP73, BORCS8,
TMEM230, MRPL30, AURKAIP1, RPS20, BNIP2, SNX14, STEAP4, POLR1B, PMPCA, ENTR1, TRAPPC14, SOCS4, POLR1D, NBPF10, PCBP4, ZNF514, OGFOD1, MARK2, DPM1, MOCS3, HTRA2, CD2BP2, H2AC11, FAM149B1, PITRM1,
PPIB, MED12, DDX53, PRR20E, ADAT1, ZMAT3, PLD3, PLEKHG7, DNAJC5, ZNF641, LGALS12, PSD4, POTEF, ZNF212, MED14, PROC, ASPHD2, ADAMTS7, CSE1L, PLEKHG2, PCDH12, TMEM116, NOL10, PANK3, GCA,
HPS5, SEC22B, VPS72, TTR, ARL16, TMEM107, CCDC30, GABBR1, OSBPL6, KRABD5, TOR1AIP2, SLC25A38, CT45A10, YWHAZ, CWF19L2, APPL2, PPIL3, AKAP17A, FAM32A, XRCC4, TMEM167A, MPZL3, GRPEL2, ZFP3, MDH2,
RSL24D1, FKBP2, PRKAB1, UMAD1, SF3A3, RTF2, MTRF1L, EXOSC4, TAF1C, COX5B, ALG10B, SRRM2, ACTA2, TM9SF3, MPLKIP, TADA3, DEPDC1B, GOSR2, MRPS18C, LMNB2, RNF25, PSME2, FKBP15, SLC31A1, BUD31,
HSPA4, DAXX, PLCXD1, UNC45A, DCTN5, PALB2, PARS2, CEP95, CA13, RBIS, PIK3C3, TAF1A, AZIN2, UQCC4, ZBED8L, ODAD3, OSR2, SENP1, E2F4, FBXO38, LRP10, VIPAS39, WDR24, DLL1, LPXN,
NHLRC1, PPIP5K2, GIN1, PSEN1, MEF2B, BORCS8-MEF2B, NAA60, CCDC18, SLC1A4, GEMIN8, SFSWAP, TIMM23, SMIM15, TCEANC, ATAD2, TRAF7, PEX2, GATAD1, FAM221A, TMEM11, SUPT7L, KRABD2, RBM17, DYNLRB2, SNRPA1,
PIGF, WDR1, PEF1, COPS3, PTER, POC1B-GALNT4, WBP4, TPD52L2, CYB561A3, MSH3, DHFR, MRGPRG, MINDY4B, MAGEB6, PSMD13, SIRT3, DDHD1, PCDHA4, SCRN3, CIRSR, CST11, TREML2, H2BC4, MRPL20, RAB5A,
EFHB, LYSMD1, MBD4, SLC48A1, WDR90, CCPG1, PIERCE2, PLA2G10, MOGAT2, NGDN, CDK17, AUP1, ROBO3, NIBAN3, FAM163A, PSMD7, PRR14, SKAP1, IL27, FOXRED1, SRPRA, BCL11A, ITGA7, MTMR14, NLRP3,
DDX49, TRIP10, YTHDF3, TTF2, MAGOHB, YDJC, FAM120AOS, ARHGEF12, PRKD3, RIC3, PUS7L, RASA3, CDK13, SLC12A2, ACSL4, MON2, TFIP11, PCDHGA4, PTPRE, DPEP2, TEX10, FMR1NB, NOC3L, ARL10, ZFHX2,
GTF3C3, SLC75A1, C2CD4A, OSER1, FBXO24, IRAK1BP1, ENPP1, PCDH20, CPAMD8, ADIPOR1, ZNF528, SMUG1, SLC16A9, ACTR2, IL37, OAZ1, JSRP1, EIF5B, NDUFA12, AGER, EMC7, PGBD4, ZNF669, CCDC97, STK31,
NEDD9, ZNF865, NICN1, PDE8A, ZNF148, ABHD8, MTR, DGUOK, BBIP1, NTAN1, EIF3K, MAP4K1, WDR83, MLLT11, QSER1, ZP2, TUBGCP6, ICAM3, VPS4B, VGLL2, MRPL17, APPBP2, ATP13A4, PTCHD3, UVRAG,
SLC24A1, INTS14, SART3, RPS19BP1, MOCOS, LDLR, TMUB2, GOLGA3, FOXL2NB, FOXL2, ZNF133, ZC3H18, SLC35E1, VCP, TM6SF1, SEZ6L, FYCO1, TYRO3, SLTM, BNC1, IL2RA, SNRPA, TIMM10, MCC, SLC25A18,
ARPIN-AP3S2, HSD11B2, POC1A, CDH4, AP3M1, AK1, REC114, ZNF284, ZNF260, GPR39, FAAP100, FBXO21, KRT8, QRFP, COX7A1, BRD9, TRIP13, BLM, ZKSCAN2, FGG, COQ4, TRUB2, USF1, YJU2, PGGT1B,
KRABD1, AREG, USH1C, SHMT1, HAVCR2, NIFK, RPRD1A, PARP1, BCCIP, SARS2, TGFBR1, KLF11, TNFRSF1A, BIN3, NHP2, VTI1A, TRMT2A, CAMK2B, LOC124905743, ZNF562, CALHM1, INHA, CEACAM21, HGS, SS18L2,
HARBI1, GPR152, CABP4, ATP13A1, IL7, CCDC14, JKAMP, L3HYPDH, UFM1, ATP5PF, ESYT2, OSTC, ING1, CARD16, GOLT1B, RECQL, CCM2, ADGRF3, UTP18, PIGS, CARD10, TYW3, PPIC, NR4A2, FNBP1L,
IRF6, POTEB3, PHF7, LRRC73, TMPRSS13, OR6C2, CDYL, NOP16, CLN3, RNF31, C1QTNF5, SH3RF1, S100A13, RFX4, OS9, GLYAT, CREB1, TSLIG1, RBBP4, ANAPC16, RANBP3, MALL, CDKL5, MMAB, B4GALT5,
SOCS3, MCPH1, FCMR, WDR5B, KLK10, NAIP, LDHD, SLC49A3, TACR2, RAB22A, PRKCA, GALNT15, CXCR2, EFCC1, ZNF835, THAP10, MINDY3, TAF1L, VPS52, RPS18, ERBB2, OGFOD2, DMAP1, ZNHIT1, SENP7,
H2BC12, DGKA, MUL1, DHPS, SLC25A32, NSUN3, DHFR2, ARIH2, UFD1, HSPBP1, COG3, SUPT20HL2, CFAP298, CFAP298-TCP10L, OSGEPL1, PPP1R15B, ITGB1BP1, ZNF12, IL5, COX17, KCNG4, TMEM161B, PYCR2, EDRF1, CZIB,
TNPO3, ZNF596, NXT2, ARID2, ADPRS, PRR3, UBXN2B, INO80B, PPP4R4, NSUN6, ARL5B, EXOC5, PAFAH1B2, GZF1, NSUN5, ZNF518A, BOD1L1, HELQ, HIPK1, CYB561, ZNF653, KLRG1, NMBR, VTA1, ATXN2,
MED18, CENATAC, SLC26A11, SLFN12, PNPLA4, CCDC122, ATP5PD, MKRN3, DDX27, ACAA1, UBL4A, SLC34A1, MRPL40, TSNAX, DDX56, DPP9, TFB1M, EIF4ENIF1, TOE1, RPP21, EIF3J, SUDS3, RPS4Y1, ZFP92, LIPT2-AS1,
SDF2, IL20RA, NOP53, MB21D2, AVL9, GPR174, SERPINA9, CFAP61, TEX13C, PRKAG2, SNX7, KIF5C, HOXB7, ASB6, ZFP91, CLCN6, MTHFR, SNF8, TRAPPC10, HOMER2, RAMAC, AP3S1, ATG12, PLXNB1, CHEK2,
CAPZA1, THADA, SPATA1, MRPL24, RPS14, AP1S2, ATP7A, PGK1, UQCRQ, HORMAD1, GDF9, SNRPD3, GUCD1, CSNK1G1, TMED3, MRPS23, TATDN1, CNOT10, RPL29, COMMD8, CPT2, IMMT, TBP, ANGPTL6, HCAR3,
GFM1, TIMM23B, COPS7A, UNC50, COA5, TRIM16, TXNL4B, SSR2, CCN4, MAP3K13, FKBP1A, GTF2H2, CXCL8, PSMC6, GABPB1, PARK7, METTL25B, TRIM21, PPP4C, ZDHHC4, SCFD2, CPSF7, SDHAF2, ATP6V0A2, HSPB8,
IMPA1, RPL13A, PRR32, FBXO48, APLF, SPTLC2, STIL, RCOR2, NFS1, ROMO1, ATP5F1B, RBL1, KBTBD8, TP53RK, CD207, NUDT21, BUD13, N4BP2, UBE2N, ADPRM, XKR7, BZW2, SLC12A8, FAM228B, SF3B6,
DCTN3, OR5V1, SYN3, SNRPG, BLZF1, DENND4B, MORN3, ZNF768, INTS6, CARS1, ZCCHC9, PRKD2, TEX22, NUDT5, CDC123, RAB3GAP2, KLHL34, ZNF417, TAF2, PRPS1L1, NAA10, ARHGAP4, TCP1, PIGB, BMPR2,
SLC38A10, PDCD11, ATP5MK, OST4, GPBP1L1, AKT1S1, HNRNPA1L3, DNAJC19, SMURF2, SLC25A21, NEK7, NCBP1, ANXA4, NLRP7, SMG5, MFSD6, ANKRD44, ST6GALNAC4, ZNF124, NECAP2, GTPBP4, RFC2, KNOP1, MORC3, ZNF414,
RBM28, ZNF578, MRPL54, ULK4, ANKHD1, MYCBP, GTF2IRD2B, PRSS50, GRK5, ICE2, VPS16, GTF3C2, PSMB5, POLDIP3, FCRL1, ZNF581, ZNF580, HCCS, LYPLA2, MIER1, DNAI4, SEC31A, NUP54, RBM19, RMP64,
TRMT6, DET1, RFNG, MAPKAP1, GTF2A2, TPM4, TBC1D15, CPT1B, PET100, PCDHGB2, NVL, HERC2, DUXB, ZDHHC7, UEVLD, MISFA, HEATR5B, AKR1D1, PARP11, ZNF334, ASPSCR1, LILRB4, TCF23, YKT6, DZIP3,
CIP2A, ADAP2, TEFM, RNASEH2C, CCDC136, CEACAM18, CBX8, FAM24B, TCP11L2, KIF14, ADORA2B, DNAJC28, FAM76A, ZNF483, CRYGB, TTC8, TUT7, GPR63, GAL3ST1, SMIM44, H3C13, MYOZ1, TSBP1, CGN, TNRC6C,
RNF115, KRTAP4-3, RNF32, STK4, ACAD8, TMEM74B, IRF7, SLC2A1, CDK5RAP1, OTC, RPGR, ARHGAP11B, ARHGAP11A-SCG5, SPAST, FGF20, RORA, NLRP13, TPGS1, CCDC171, KCNMB3, UHRF2, SLC10A3, CPEB1, SH3BP1, TMED5,
GPATCH11, CARD6, ZNF496, SHCBP1, H2BC13, CLTRN, EOGT, GSTZ1, POMT2, FBXL5, TMED9, OR9K2, ATP2B4, TUBGCP5, NAXD, HERC3, IVL, VCPKMT, INTS1, GSTA4, CPTP, INTS11, FAM187B, ERGIC2, MT1A,
GPATCH2, PON3, MYADML2, ACOT13, TDP2, MLLT1, FANCM, ALG9, INTS4, ZNF462, SERPINI2, CPHXL, CD177, NLRP2B, ATP6V0B, AK3, RNF7, ZNF324, NUP50, PTPN12, SULT1A1, FTCDNL1, UXT, PDPK1, ACTR1B,
DGCR6L, MOSPD3, SRSF2, SLC26A6, STIM2, FKBP4, AKR1B10, CCDC40, ARHGAP30, MCM10, OR1B1, SYCP2, HS3ST4, RNF123, RBMY1F, RBMY1E, RBMY1D, GPATCH4, ETFB, SAXO2, EFL1, DEPTOR, TUT1, ZNF227, GOLPH3,
RAPGEF5, CDCA8, AIRIM, MPHOSPH9, CHID1, KRT12, NPAS3, CA6, IL17RA, YIPF6, CDK20, APCS, PRPF8, TAX1BP1, ZNF679, PSME4, TRIM32, GTPBP8, MLYCD, SAMD3, TMEM200A, PMEPA1, MRPL33, GJB7, TRIB1,
SNX19, ATP5F1E, FIZ1, LRP3, ZNF775, CRAMP1, CCL23, PLIN4, SERPINI1, PDCD10, ERAP1, SMIM8, IGBP1, R3HCC1L, NQO1, ACP7, TLR1, TLR6, BLOC1S4, ANKRD17, CCNA1, POLR2D, CC2D1B, ESRP2, POGK,
OR2AE1, KCNA10, VRTN, ABCD4, CD248, APEX2, DBNDD2, PIK3CB, GPR37, UVSSA, SMOX, BBLN, RAB18, ZBTB6, NOLC1, COMMD3-BMI1, STK24, ZC2HC1A, EXD3, NOXA1, TCEA1, NR5A1, TF, MSX1, AGFG2,
MUSK, ITGAE, LIN7C, TAF11L7, TAF11L6, TAF11L3, TAF11L4, STARD3NL, TRIO, PIWIL2, LPL, CCL5, ZNF45, CDKN2AIP, DEK, TOP2A, MTERF4, ZNF160, CYREN, ATF6B, RPS6KC1, NOL6, RFPL4B, SH3BP5L, GET3,
PNMA6E, RRP15, GMFB, MOAP1, LYSET, TMPRSS5, ADCY5, ENTREP1, SEC14L3, CCNQ, NCSTN, HDDC2, ZNF208, PEDS1, REXO4, ZNF335, CTAG1B, RMC1, DCLRE1B, MVP, MRM1, P2RX5, HCAR2, VWA5A, PDPR,
DACH2, ELOB, GNAO1, TMEM276, CTDNEP1, MGST2, SPATC1, TIPRL, ACAD10, C6orf89, ATAD3A, ETNK1, POU2F3, MUS81, DCP2, RPL6, CASP4, NPY2R, CXCR1, MRPL23, NECAP1, CGB1, CCZ1B, GRIK5, ZFAND6,
PTK2, TCTA, CR1, CCDC83, CD6, SACK1G, RABL6, TBCB, ZNF597, MYH7B, PRNP, ITGB3BP, PPP1R12C, INCENP, EEF1D, PDZD2, OR56A5, SLC25A2, MLXIPL, AK8, CNOT4, YIPF3, ZNF419, MIDN, PDCL,
RAB32, TP53INP1, GSPT2, RPS3A, IRS4, TCIM, NOL4L, GRAMD1A, TMEM175, GAK, CAMTA1, EPS8L2, TCTN3, LRRC75A, TAAR5, DEPDC4, GCC1, ELAC2, RBP1, POLR1A, MAN2C1, CDC25B, CENPB, MARK1, ENG,
TYW5, SETD2, ZBTB49, KRT2, SLC4A7, RASGEF1C, HMMR, NUDCD2, SCGB1A1, RB1, PTBP3, MAPRE2, EPHA1, FBXO33, POLR3G, DUSP19, ATG13, CDKL4, MYO9B, HAUS8, ZNF347, NHSL1, NPPC, ZZEF1, PRDX2,
SNRPD2, SRP68, GAPVD1, ENO4, MRPL53, SLC16A3, LRRC53, ADO, DNAAF2, MBOAT7, NUDT13, FBXL15, TMC6, ZEB1, WDHD1, MANEA, FBXO31, EIF4A1, TMEM35B, NUDT3, CORIN, TMEM222, USP3, SERPINA2, DNAJB11,
SLPI, ITK, C1QBP, OR10W1, ANG, CNTRL, ADAMTS17, NXNL2, REPIN1, MPG, XCL2, PDGFC, CCNE1, TMEM126A, PTH2R, MYO10, GKN1, MAN2B1, WASHC3, P4HA1, MED26, CTSZ, TMEM232, TUBG1, AGAP6,
SZT2, MED8, SLC35F5, CES2, CIAO2B, PXMP4, TMEM235, GPBAR1, ZC3H4, OTUD1, ZSCAN30, ARPP19, ZFAND4, SLC20A2, ZIC1, PDCD7, PRP4K, FCGR3B, NACC2, DHRS3, KRT3, GAS2, FANCF, LAPTM4A, IL36R,
DAAM1, RSRC1, ERGIC3, STARD3, COL22A1, IFIT2, MAP3K7, YAP1, EXOC1, RDM1, SH3GLB1, KXD1, PTP4A2, VHLL, PLEKHD1, MYH11, GPR34, H2AX, TSPAN10, PHF21B, PIP4K2B, CLOCK, RGS7, ETS2, SIX2,
CASC3, FRMD4A, TPTE2, TMEM41A, POC1B, R3HDM4, DDB2, PCNP, HERPUD2, RCL1, KRTAP20-3, STAU1, ASXL1, MBTD1, UCK1, SENP8, IL17RD, IGF2BP2, PPIL1, PLD4, TGIF2LY, TGIF2LX, MINDY4, SERPING1, ANKUB1,
GOLGA2, MCUR1, ENO3, CAPN13, SPATA6, AKAP8, AP3D1, EML3, LRP2, FBXO41, RNF144B, SIPA1L3, MLF2, FUCA1, UROS, ZNF213, THBD, LIN37, CCDC82, JRKL, OPHN1, CARD9, CNOT7, NOD1, POLR1G,
MFGE8, ARMCX2, SNAI3, FANCD2OS, MAU2, HPS3, ARPC5L, RPL35, COQ10B, FTCD, BAG4, LSM1, PRPF3, ZNF436, KCNH8, CT83, CSTF2T, SEMA6D, FILIP1, HOMER3, METTL24, LSM10, HIGD2B, BBS4, CDC50A,
SUCLG1, LMAN1L, SEPTIN7, MAGEL2, GPR183, CC2D1A, BRME1, FBXL17, IZUMO2, PIMREG, PPARG, GSKIP, ATG2B, CCNT2, BRMS1L, TONSL, LRIG3, PARPBP, NUP37, USP6NL, NDUFV2, U2AF1, FBXO44, PF4, HASPIN,
ACKR2, HIGD1A, TMEM121, SRF, HADHA, B3GNT9, RFPL3, ZNF354A, DEPDC7, KIR3DL1, STAMBP, AVEN, ARHGEF2, ENTPD5, BBOF1, RAET1E, ZNF223, TRIM15, ADAT3, SCAMP4, TANK, CCR6, IFT54, SPINK7, CSNK1G2,
DUSP12, CLDND1, HPX, ZNF681, DAZAP2, PTGR3, ESF1, TNFRSF18, H2AC4, LZTR1, SYPL1, TUT4, RTCA, CYB5A, NEDD4L, FAM90A10, TCEAL1, PAM16, HS3ST1, HMHB1, COPA, HSPBAP1, ZNG1B, FAM53C, KHDC1,
SULT1C4, CH25H, COQ8A, ZNF571, LCK, ZNF841, ZNF432, AKR7L, FAM47E-STBD1, ZNF839, RINL, PGAP1, DRC11L, SURF1, SURF2, RBMXL3, TGFB2, ELOVL5, SHOX2, UQCRB, SULT1A2, SF3B4, PRKCSH, IARS2, PCP4L1,
ABCB6, DOHH, CPQ, CNRIP1, DUSP6, ADCY8, MIPEP, YARS2, CFAP251, UBE2A, MMADHC, PIGU, RABL3, BAG3, ZNF14, CYFIP2, PTPN3, PALM2AKAP2, FAM90A1, SRFBP1, TACR3, TMEM128, SUB1, ANKRD53, FGD2,
BOLA1, H2AC21, CTDSP1, HECTD1, FBXL7, TAF6L, PANO1, KIAA0040, POLGARF, NAPG, FBXO2, BCL7C, CRYL1, CYP4B1, EOMES, CHD1L, CHCHD4, TMEM43, HOOK3, RFC4, IKBKE, LAG3, TOMM40, COL4A2, FIP1L1,
PRR27, TSPAN8, NAV1, TBCCD1, MRPL41, HIGD2A, PPP5C, GTF2H1, RHPN1, ZFP36L2, B3GAT3, SMCR8, STK33, ZNF541, SERAC1, FBXW2, TMEM120A, DOK1, PLEKHG6, DEDD, CRYZ, RAB1A, CT45A5, CFC1, EPHA2,
LGALS7B, RPUSD3, MBTPS2, CXCL16, NPBWR2, GPR6, MITD1, ZNF169, EFHC1, PAQR8, HDAC11, RASA2, CCDC120, OR5H1, STX17, FIBCD1, SNX6, SLC35B1, ZNF611, OR4F17, RNASE6, CNTNAP4, RFT1, MAP3K3, CEP131,
UNC5D, MYCBP2, MFSD6L, SERINC3, ST3GAL5, MAGEB10, FBXL19, MED27, NBPF14, BAAT, KRTAP11-1, LGMN, RIMKLA, ANKRD45, TTC39A, TSPY10, XKR6, SLC16A7, PKD2L1, USP37, CNOT9, CDH5, TARBP2, MAPK1, TTLL9,
DUSP15, RBBP5, PLPPR1, PPY, ZNF7, ATP2A1, PDHA1, TM4SF19

Gene list: ERF
Ets2 repressor factor. Members of the ETS family of transcription factors, such as ERF, regulate cell proliferation and differentiation. They share a highly conserved DNA-binding domain, the ETS domain, that recognizes the sequence GGAA/T (de Castro et al., 1997 [PubMed 9192842]). For further information on ETS transcription factors, see ETS1 (MIM 164720).[supplied by OMIM, Mar 2008] (NCBI Entrez Gene Database, 2077)
Link: https://ncbi.nlm.nih.gov/gene/2107
